# PMC9013323-13577 2022 685 MOESM7 ESM.docx-4-ACVR1B ACVR1B

Organism: Homo sapiens
Source: Enrichr library Rummagene kinases
Set type: gene sets mined from supplementary tables of open-access papers
Resource: https://rummagene.com/

Genes (56):
ATG14, ATP11A, CDK8, COG3, CUL4A, DDHD1, DIO2, DNAJC15, DYRK2, EP400, ESYT1, FBXL3, FBXO33, FOXO1, FREM2, GCH1, GDF11, GNPNAT1, HEATR5A, HECTD1, IPO4, ITM2B, KCNH5, KCTD12, KLF5,
LMO7, MBNL2, MYCBP2, NEDD1, NEK9, NID2, NIN, OAS1, RAB5B, RAP1B, RAP1BL, RASSF3, RNF6, SACS, SH2B3, SHISA2, SIX4, SOS2, SPART, SPTLC2, SPTSSA, SUDS3, SYT1, TBC1D4, TMED8,
TSFM, XPO4, ZC3H10, ZC3H13, ZDHHC20, ZFHX2

Study: PMC9013323
